Set: cdk5rap3
Organism: Homo sapiens
Source: Harmonizome dataset GeneRIF Biological Term Annotations
Set type: biological term
Association: gene-biological term associations from literature-supported statements describing functions of genes
Measurement: association by literature curation
CDK5 regulatory subunit associated protein 3. This gene encodes a protein that has been reported to function in signaling pathways governing transcriptional regulation and cell cycle progression. It may play a role in tumorigenesis and metastasis. A pseudogene of this gene is located on the long arm of chromosome 20. Alternative splicing results in multiple transcript variants that encode different isoforms. [provided by RefSeq, May 2013] (NCBI Entrez Gene Database, 80279)

Genes (4):
AGER, CDK5RAP3, CDKN2A, PAK4
